Organism: Homo sapiens
Source: LncTarD

Positively regulated targets (1):
- PPM1H (protein phosphatase, Mg2+/Mn2+ dependent 1H): Malignant glioma, ceRNA(miR-424-5p), PI3K/AKT signaling pathway(+);tumor growth(+); PMID 34712356

Regulator (lncRNA or gene): FAM87A (family with sequence similarity 87 member A)
